# frontotemporal dementia 1

Organism: Drosophila melanogaster
Source: Alliance of Genome Resources disease annotations
Evidence codes: IEA electronic annotation

A frontotemporal dementia that has material basis in heterozygous mutation in the MAPT gene, which encodes microtubule-associated protein tau, on chromosome 17q21.

Associated genes (2):
- Psn (Presenilin): implicated via orthology, IEA based on PSEN1 (Hsa)
- tau (tau): implicated via orthology, IEA based on MAPT (Hsa)

Identifier: DOID:0051060
Synonyms: FTD1
Parent terms: is a frontotemporal dementia
